Bacterial Penicillin-binding protein 1B (Bact mrcB)
Therapeutic Target Database, literature-reported target

Gene: Bact mrcB
Synonyms: mrcB; PBP1b; PBP-1b; PBP 1b; Murein polymerase
Class: Acyltransferase
Function: Cell wall formation. Synthesis of cross-linked peptidoglycan from the lipid intermediates. The enzyme has a penicillin-insensitive transglycosylase N-terminal domain (formation of linear glycan strands) and a penicillin-sensitive transpeptidase C-terminal domain (cross-linking of the peptide subunits).

Drugs by highest clinical status
Investigative: N-BENZOYL-D-ALANINE (inhibitor); Cephalosporin C (antagonist)
